Organism: Homo sapiens
Source: DSigDB
Evidence: PubChem bioassay activity

Targets (9):
- ABCB1 (ATP binding cassette subfamily B member 1)
- AR (androgen receptor): Potency 15.089 uM; Potency 16.7855 uM
- CYP19A1 (cytochrome P450 family 19 subfamily A member 1): Potency 18.8336 uM
- GMNN (geminin DNA replication inhibitor): Potency 12.5893 uM; Potency 21.136 uM
- KCNH2 (potassium voltage-gated channel subfamily H member 2): Potency 0.2239 uM
- MPHOSPH8 (M-phase phosphoprotein 8): Potency 15.8489 uM
- PPARD (peroxisome proliferator activated receptor delta): Potency 29.847 uM
- RGS4 (regulator of G protein signaling 4): Potency 37.6858 uM
- TDP1 (tyrosyl-DNA phosphodiesterase 1): Potency 0.9441 uM; Potency 1.0593 uM

Compound: GBR 12909 dihydrochloride
